# MP:0004505 decreased renal glomerulus number

Organism: Mus musculus
Source: Enrichr library MGI Mammalian Phenotype 2017
Set type: genes associated with a phenotype

Genes (27):
- Bmper (BMP-binding endothelial regulator)
- Pds5a (PDS5 cohesin associated factor A)
- Bcl2 (B cell leukemia/lymphoma 2)
- Wnt11 (WNT family member 11)
- Mafb (MAF bZIP transcription factor B)
- Foxc2 (forkhead box C2)
- Trps1 (transcriptional repressor GATA binding 1)
- Vegfa (vascular endothelial growth factor A)
- C1galt1 (core 1 synthase, glycoprotein-N-acetylgalactosamine 3-beta-galactosyltransferase, 1)
- Nf1 (neurofibromin 1)
- Bmp7 (bone morphogenetic protein 7)
- Pax2 (paired box 2)
- Ptgs2 (prostaglandin-endoperoxide synthase 2)
- Agt (angiotensinogen)
- Dlg1 (discs large MAGUK scaffold protein 1)
- Wnt4 (WNT family member 4)
- Foxd1 (forkhead box D1)
- Fgfrl1 (fibroblast growth factor receptor-like 1)
- Ret (ret proto-oncogene)
- Gdnf (glial cell line derived neurotrophic factor)
- Atp7a (ATPase, copper transporting, alpha polypeptide)
- Pbx1 (pre B cell leukemia homeobox 1)
- Mmp14 (matrix metallopeptidase 14 (membrane-inserted))
- Lgr4 (leucine-rich repeat-containing G protein-coupled receptor 4)
- Limk2 (LIM domain kinase 2)
- Fgfr2 (fibroblast growth factor receptor 2)
- Lamc1 (laminin, gamma 1)
